Organism: Homo sapiens
Source: MSigDB 2026.2.Hs, Reactome pathways

Members (11):
- ASNS (asparagine synthetase (glutamine-hydrolyzing))
- ASPA (aspartoacylase)
- ASPG (asparaginase)
- ASPNAT (aspartate N-acetyltransferase)
- FOLH1 (folate hydrolase 1)
- GADL1 (GAD like acidic amino acid decarboxylase 1)
- GOT1 (glutamic-oxaloacetic transaminase 1)
- GOT2 (glutamic-oxaloacetic transaminase 2)
- NAALAD2 (N-acetylated alpha-linked acidic dipeptidase 2)
- SLC25A12 (solute carrier family 25 member 12)
- SLC25A13 (solute carrier family 25 member 13)

Gene list: REACTOME_ASPARTATE_AND_ASPARAGINE_METABOLISM
Aspartate and asparagine metabolism
Exact source: R-HSA-8963693
